# Glycolysis

Organism: Homo sapiens
Source: PathWhiz, Enrichment Map gene sets

Genes (13):
ALDOA, ENO1, G6PC1, GALM, GAPDH, GPI, HK2, PFKM, PGAM1, PGAM2, PKLR, SLC2A2, TPI1

Identifier: PW088336
